Organism: Homo sapiens
Source: Harmonizome dataset GWASdb SNP-Disease Associations
Set type: disease
Association: gene-disease associations by manual GWAS curation
Measurement: genetic association by data aggregation from genome-wide association and other genetic association studies

Genes (40):
CBX7, DNAH11, CDCA7L, MYNN, CCND1, PSORS1C1, ULK4, LRRC34, DTNB, LRRC31, TNFRSF13B, LRRIQ4, PSORS1C2, PPT2, POU5F1, DIO1, MED24, CDH12, LCOR, CDH13, ANKRD11, POLQ, MXI1, APOBEC3H, CCHCR1,
PHF2P1, SLC44A4, ILF2, TCF19, ARMC9, AKAP7, TNKS, TSBP1, HERC2, GPSM3, BAG6, MECOM, ABHD16A, NOTCH4, C6orf47

Gene set: multiple myeloma
A bone marrow-based plasma cell neoplasm characterized by a serum monoclonal protein and skeletal destruction with osteolytic lesions, pathological fractures, bone pain, hypercalcemia, and anemia. Clinical variants include non-secretory myeloma, smoldering myeloma, indolent myeloma, and plasma cell leukemia. (WHO, 2001). A myeloma that is located_in the plasma cells in bone marrow.|A malignancy of mature PLASMA CELLS engaging in monoclonal immunoglobulin production. It is characterized by hyperglobulinemia, excess Bence-Jones proteins (free monoclonal IMMUNOGLOBULIN LIGHT CHAINS) in the urine, skeletal destruction, bone pain, and fractures. Other features include ANEMIA; HYPERCALCEMIA; and RENAL INSUFFICIENCY. (Experimental Factor Ontology, EFO_0001378)
Link: http://jjwanglab.org/gwasdb/gwasdb2/gwasdb2/go_trait/DOID:9538
